Organism: Homo sapiens
Source: Rat Genome Database disease ontology annotations
Evidence codes: EXP inferred from experiment; IAGP association of genotype and phenotype; ISO sequence orthology

Genes annotated directly (6):
- CACNA1D (calcium voltage-gated channel subunit alpha1 D): susceptibility, ISO PMID:25556199
- DRD2 (dopamine receptor D2): susceptibility, IAGP PMID:23238469
- NPY5R (neuropeptide Y receptor Y5): IAGP PMID:18828811
- PDYN (prodynorphin): ISO PMID:15869750
- SLC29A1 (solute carrier family 29 member 1 (Augustine blood group)): EXP from CTD PMID:21283641
- SLC6A3 (solute carrier family 6 member 3): EXP from CTD PMID:27219321

Disease: Alcohol Withdrawal Seizures
A condition where seizures occur in association with ethanol abuse (ALCOHOLISM) without other identifiable causes. Seizures usually occur within the first 6-48 hours after the cessation of alcohol intake, but may occur during periods of alcohol intoxication. Single generalized tonic-clonic motor seizures are the most common subtype, however, STATUS EPILEPTICUS may occur. (Adams et al., Principles of Neurology, 6th ed, p1174)
Identifier: DOID:9004120
Synonyms: Alcoholic Seizure; Alcoholic Seizures; Alcohol Withdrawal Induced Major Motor Seizure; Alcohol Withdrawal Induced Seizure; Alcohol Withdrawal-Induced Seizures; Alcohol Withdrawal Induced Status Epilepticus
Parent terms: is a epilepsy; is a alcohol withdrawal syndrome; is a Alcohol-Induced Disorders, Nervous System
